SGSM2 (small G protein signaling modulator 2)
Homo sapiens, ChEA3 tissue library, heart

Content: genes co-expressed with the factor in samples of this tissue

Co-expressed genes (300):
HGS, LZTS2, E4F1, MTA1, ZNF316, DIPK1B, NUMA1, MAZ, CEP131, DIS3L2, MAPKBP1, CRAMP1, PICK1, POMT1, HDAC3, NUBP2, CROCC, CACFD1, SIX5, GRAMD1A, ZSWIM8, AKT1, RFX5, GUSB, DLG4,
CFAP410, TPCN2, VPS37B, SLC25A39, PAGR1, GRHPR, H1-10, ZNF444, TRMU, FBH1, MROH1, SLC4A2, RRP7BP, SLC9A3, ZNF205, QTRT1, MCM3AP, ZNF629, CPSF1, RUSC1, CCDC85C, CCDC28B, MORC2, ABCD4, WNT11,
ACBD6, FBXL19, RUSF1, GPR162, TRMT1, FOXK2, EMC9, L3MBTL1, RNF126, PPP1R35, TTLL1, EHMT2, ING5, PRMT5, RBM19, AP000347.2, SELENON, VPS52, UBOX5, RNF166, ZNF133, METTL17, MOV10, CFAP20, ZNF598,
VPS51, GOLGA2P10, RHOT2, XYLT2, TAF1C, RTKN, DOC2GP, FAM53C, HDAC6, INTS3, ODF2, AKAP8L, RIPOR1, OTUB1, SSPOP, SLX1A, SLC25A29, BAHD1, CHMP6, CTNS, SH2B1, ILK, ORAI3, L3MBTL2, ZFTA,
MDC1, RECQL4, HAUS4, CLCN6, DAGLA, LMNTD2, MYG1, EEF1D, PLEKHM2, ZC3HC1, PHKG2, MRPS6, CARHSP1, ANGEL1, LMF1, USP10, CROCCP2, SPTBN5, WHR1, PNKP, EIF6, BAHCC1, ZBTB45, GALNT11, MAPK8IP3,
TNK2, MPDU1, RHOBTB2, TMEM94, SMO, DENND6B, ST6GALNAC6, NME2, AARSD1, GPAA1, BACC1, ARMC5, NEURL4, ATXN7L3, PCBP1, MIB2, WDR6, ZNF211, FAM219B, SMIM10L2B, NRBP2, NEIL1, PCBP4, OGFOD2, HAUS5,
BCL7C, AP1B1, ARHGEF25, RAB40C, UBB, SORD, NUDT14, EXOC3, BET1L, KIAA1191, ADAMTS13, CRACR2B, REPIN1, EML3, CDK2, CTNNBIP1, GAK, EXOSC4, BANP, RCC1L, BCR, ALKBH6, RNF26, TRIM39, DHX30,
GFER, MSTO1, GBA2, SCRIB, BCRP3, EIF4E2, MYL9, ABHD11, ZNF174, PRRT3, NISCH, GPS1, IK, OPLAH, PRR12, ZSWIM9, PHB1, TMEM178A, INPPL1, TOMM40, FGF11, MRPS2, SREBF2, CLUHP3, PTPN9,
CYSRT1, TSPAN11, CCDC86, LRCH4, MED27, NSFL1C, ST3GAL2, GFOD3P, GTF3C2, FAM120AOS, RASA4CP, PTDSS2, RELT, ZNF710, SGSM3, PRKAB1, UFC1, COG7, PELI3, CNPY3, INTS1, RGS12, SEMA4G, PUDP, RALGDS,
DDX19A, NOP14, MED15, ZNF512B, OS9, SH3BP1, AAMP, TOP3B, HOXB2, KLHL22, CACNA1H, INPP5E, CXXC1, ESS2, PACS2, CLCN7, DUS2, JMJD8, PIGQ, STRN4, TEPSIN, RP11-274B21.3, FAM168A, SLX4, IFT122,
PCGF3, CSPG4, ARMH4, EFS, IL17B, AC010980.2, FAAP100, PCED1A, YAP1, EXOC3L2, LRWD1, RPTOR, PPIE, MED24, AFG3L1P, WDR81, EIF2B4, ZNF341, DPH7, CUL9, ARMCX4, JRK, WDR77, RRP7A, MGRN1,
RNF185, KAZN, NAA60, IFT140, STUB1, SUV39H1, FTCD, FBXL22, SPATA20, AGAP4, TRMT2A, ARSD, AKAP17A, TYK2, PHF24, FN3KRP, BRAT1, DLGAP4, PTOV1, MST1P2, ACSF3, ZNF219, PHRF1, UNC45A, DUS1L
